Organism: Homo sapiens
Source: Harmonizome dataset GO Biological Process Annotations 2015
Set type: biological process

Genes (12):
F2, GGCX, F9, F7, PROZ, PROC, FURIN, PROS1, F10, VKORC1, VKORC1L1, GAS6

Gene list: protein carboxylation
The addition of a carboxy group to a protein amino acid. (Gene Ontology, GO_0018214)
Link: http://amigo.geneontology.org/amigo/term/GO:0018214
